Relations of Homo sapiens HPN in MSigDB transcription factor motif sets, through Pathway Commons

HPN has its expression controlled by ATP12A; ESRRA; FOXF2; GTF3A; HNF1A; HNF4A; NF1; NR1H4; PAX4; PAX8; POU1F1; SP1; TCF3; TFAP2C.